HMV-II
Homo sapiens, Harmonizome dataset COSMIC Cell Line Gene CNV Profiles

A immortal human cell line cell that has the characteristics: Melanin producing. Originated from the same site of HMV-I. (Cell Line Ontology, CLO_0050086)

Set type: cell line
Association: gene-cell line associations by copy number variation of gene across cell lines
Measurement: copy number variation by microarray

Low copy number (5):
PATL2 SPG11 B2M TRIM69 BTNL3
